Organism: Homo sapiens
Source: Enrichr library HuBMAP ASCT plus B augmented w RNAseq Coexpression
Set type: marker genes of a cell type
Resource: https://hubmapconsortium.github.io/ccf-asct-reporter/

Genes (102):
ABHD15, ABHD4, ACTN1, ACTN4, AMIGO2, ARHGAP1, ATL3, ATOSB, B3GNT9, B4GALT1, CANT1, CAP1, CAPN2, CAST, CD151, CHPF2, CNN2, CREB3L2, DAP, DRAM1, ECE1, EHBP1L1, EHD1, ELF4, ELK3,
ERGIC1, FAM120A, FLNA, G6PD, GALNT10, GLIPR1, GNAI2, GNS, HFE, IKBIP, IQGAP1, ITGA5, ITGB1, ITPRIP, KCTD10, LAMP1, LASP1, LGALS1, LINC01411, LOC105373454, LOXL2, LRP10, LTBP2, MAN2B2, MGAT4B,
MICAL2, MVP, MYH9, MYOF, PACS1, PCYT1A, PIEZO1, PLIN3, PLP2, PTTG1IP, PXN, QSOX1, RGS3, RHOC, RIC8A, RRAS, RSU1, SEC61A1, SHC1, SLC10A3, SLC9D1, SMURF2, SPOCD1, SSH1, STK38,
TAGLN2, TGFB1, TGOLN2, THBS1, TLN1, TMEM127, TMEM248, TMEM256-PLSCR3, TMEM43, TMEM87B, TMOD3, TNFRSF1A, TOR4A, TPM4, TRAM1, TRAM2, TRIM5, TXNDC5, VASP, VCL, VOPP1, WBP1L, WDR1, WWC3, ZDHHC5,
ZDHHC7, ZNFX1

Gene list: Inh L3-6 Vip Ug0898H09 (id:318)
